Organism: Homo sapiens
Source: ChEA3 tissue library, lymphatic
Content: genes co-expressed with the factor in samples of this tissue

Co-expressed genes (300):
TLK1, TAF4B, CCNI, CEP95, CTD-2124B8.2, HEATR6, RP11-712B9.6, ZNF175, AC131263.1, SESN3, OTUD4, CTC-359D24.3, CTA-276O3.4, RUBCN, TNFAIP6, UGT8, SLAIN2, RAB2B, SCAF4, SETD5, MEF2A, ASB14, PLEKHF2, HSF5, ZNF639,
AKR1B10P2, AC004824.1, AC004824.2, RPL21P123, NRG4, RP11-1113L8.6, TTC21A, ARID5B, ZMYM6, FOXP1, AC074141.3, AC107081.1, NFKB1, KDM7A, MSANTD2, ZBTB21, FAM193A, RP11-253I19.4, NSD3, DYRK1A, REL, SMARCC1, PHACTR2P1, ZNF284, SETD2,
AC073657.1, CCDC62, AC008914.1, PRDM2, COX7CP1, MTRNR2L5, CTC-493P15.2, ZFP2, RP11-478C6.4, AL353662.1, ALG13, RBM25, AC007347.1, ATXN7, RP3-453I5.2, BRD7, STC1, TENT4B, TSPYL3, RP11-201O14.2, PABPC1P1, C12orf42, DPF1, OR7E115P, IL24,
CTB-20D2.1, LHFPL2, MTRNR2L2, PIK3CB, ZNF721, RPS17P5, AP000936.1, GID4, SPEN, PPEF1, RP13-130D24.1, AC008522.1, IL1B, CCR7, ABCB11, AKR1D1, SLC6A16, POGZ, FMO4, RP11-62J1.3, AP1S3, RP11-182I10.1, IGKV3D-7, RP11-792A8.3, CCDC59,
MDH1B, SMAD3, RP11-386I23.1, SRSF12, PCF11, STIM2, RP11-166O4.4, RP11-109N23.5, AL132640.1, PRRC2C, BACH1, ZC3H7A, NONOP2, BBIP1, CTC-454I21.3, CD44, REV1, CTD-2262B20.1, CHAMP1, IGKV3-20, WHAMM, APEX1, AC011742.3, TTC3P1, BAZ1A,
AF111168.1, RP11-46H11.2, ZNF789, IRF4, DNAJB7, HIVEP2, RPL7AP10, SIRT1, SNN, AC008746.5, CRYGS, ZXDB, AL645728.1, RP11-462B18.1, CLIP1, USP24, EREG, EBAG9P1, CYP2B7P, DCAKD, BRD10, RAB30, ZNF85, MTCO2P2, PPP1R13B,
AC004953.1, ZNF562, CTD-2521M24.13, MAGEA10, LLNLR-285B5.1, SIPA1L1, LHX4, RP1-223H12.5, GABBR1, SERTAD2, PTH2R, UBE2R2, AC010522.1, RASSF3, ZNF681, MARK3, ZNF165, RP3-425C14.6, AL596220.1, HK2, CLLU1, ANKRD16, MEX3C, RPS25, ZDHHC2,
RP11-30L15.4, OR52U1P, MTND4P23, ZFC3H1, OR7E128P, TTC3, SNRPGP4, AL022397.1, AC005086.1, OR7A5, PTK6, NECTIN4-AS1, MTATP8P2, SLC60A1, SPATA1, RBBP6, AHCYL1, RP11-457M11.6, MGAT4EP, AL590762.11, MTND4P9, CCT6B, GJB2, AL356289.1, AFTPH,
UTP25, ZNF506, PSMD10P1, RP11-266I3.1, UPF3AP3, GCFC2, PPTC7, ZPBP2, ZNF416, CHST10, ZNF24, AC073072.1, AKAP11, CCDC174, C11orf87, TMEM39A, FNBP4, ZDHHC23, RRAGC, PRDM4, OGA, PNN, KMT2A, RBBP8P1, CTC-451P13.1,
EP300, EBAG9, TATDN3, CHRM5, SLC22A2, GH1, NECAP1, AMBN, RP5-1000K24.2, RP1-27O5.3, ZCCHC7, ZIK1P1, CTC-308K20.4, HLA-DPA1, CH17-60O17.11, IGHVII-44-2D, ZNF92, PIWIL2, GNAS, TMEM167B, SAMD8, BRAP, IGKJ5, RWDD2B, COBLL1,
RAB21, FAM197Y2, RP11-597D13.7, UBE2CP2, ZCWPW2, IGHV6-1, TMEM210, SLC18A1, ATP6V0A2, ELK4, PLEKHA1, GDF11, RP11-603J24.9, VEZF1, NDUFAF6, CD84, ZNF160, ZCCHC2, LONRF1, RP11-491H9.4, TXLNB, KRT8P34, UBE3D, PTPRO, RUBCNL,
ZNF571, RP1-272E8.1, RGS17P1, RP11-77K12.7, AANAT, IGKV1D-16, RP11-417N10.5, ARFGEF2, FARP2, CEP192, CHD2, RP11-564A8.8, POU5F1P6, RPS3P2, RPL21P8, FAM221B, MTCO3P21, IGKV3D-20, HNRNPA1P53, BNIP3P27, AP000662.9, EIF2S2P5, CBX1, RPL30, SNX25

Transcription factor: ZNF391 (zinc finger protein 391)
